# developmental and epileptic encephalopathy 21

Organism: Caenorhabditis elegans
Source: Alliance of Genome Resources disease annotations
Evidence codes: IEA electronic annotation

A developmental and epileptic encephalopathy characterized by onset in the first months of life by intractable seizures and severely impaired psychomotor development that has material basis in homozygous or compound heterozygous mutation in the NECAP1 gene on chromosome 12p13.

Associated genes (1):
- ncap-1 (NECAP PHear domain-containing protein): implicated via orthology, IEA based on NECAP1 (Hsa)

Identifier: DOID:0080443
Synonyms: DEE21; early infantile epileptic encephalopathy 21; EIEE21; NECAP1-RELATED DISORDER
Parent terms: is a early infantile epileptic encephalopathy; is a autosomal recessive disease; is a developmental and epileptic encephalopathy
